# HP_BROAD_FACE

Organism: Homo sapiens
Source: MSigDB 2026.2.Hs, Human Phenotype Ontology

Broad face. Bizygomatic (upper face) and bigonial (lower face) width greater than 2 standard deviations above the mean (objective); or an apparent increase in the width of the face (subjective). [PMID:19125436]

Members (21):
- ZNF711 (ZFX family zinc finger ZNF711)
- AGA (aspartylglucosaminidase)
- ADNP (activity dependent neuroprotector homeobox)
- TGFB3 (transforming growth factor beta 3)
- DDR2 (discoidin domain receptor tyrosine kinase 2)
- NFIA (nuclear factor I A)
- TBL1XR1 (TBL1X/Y related 1)
- FLNB (filamin B)
- RAI1 (retinoic acid induced 1)
- PTCH1 (patched 1)
- UBE2A (ubiquitin conjugating enzyme E2 A)
- IDUA (alpha-L-iduronidase)
- HDAC4 (histone deacetylase 4)
- PDE4D (phosphodiesterase 4D)
- BRAT1 (BRCA1 associated ATM activator 1)
- KDM6B (lysine demethylase 6B)
- SNX14 (sorting nexin 14)
- FLNA (filamin A)
- LRRC7 (leucine rich repeat containing 7)
- DNM1 (dynamin 1)
- FASTKD5 (FASTK mitochondrial RNA regulator 5)

Exact source: HP:0000283
